# regulation of growth rate

Organism: Canis lupus familiaris
Source: Gene Ontology annotations
Aspect: biological process
Evidence codes: IEA electronic annotation

Any process that modulates the rate of growth of all or part of an organism.

Genes annotated directly (1):
- BNIPL (BCL2 interacting protein like): involved in, IEA

Identifier: GO:0040009
Parent terms: is a regulation of growth
